Set: 500 genes down-regulated by MERS-CoV in Calu-3 cells from GSE139516 24h
Species: Homo sapiens
Database: Enrichr library COVID-19 Related Gene Sets 2021
Study: GSE139516
Set type: gene sets from coronavirus studies: infection signatures, host interactors and screen hits
Resource: https://maayanlab.cloud/covid19/

Genes (476):
AAMP, ABHD14B, ACAT2, ACLY, ACOT8, ACTB, ACTG1, ADH5, AGTRAP, AHSA1, AIF1L, ALDH4A1, ALDOA, ANP32A, ANXA11, ANXA2, ANXA4, AP2S1, APEH, APOL1, APP, APRT, ARF5, ARPIN, ASF1B,
ASPHD1, ATOX1, ATP13A2, ATP1B3, ATP6V0E2, AURKB, B2M, B3GNT3, BANF1, BCAM, BCL2L1, BLVRB, BNIP3L, BPNT1, BRI3BP, C1QBP, C2CD4A, C3, CACNG6, CALB2, CALM2, CALR, CAPG, CAPNS1, CAPS,
CAPZB, CAVIN3, CBLC, CBR1, CCNB2, CCNF, CD151, CD24, CD44, CD59, CD63, CD74, CD81, CD9, CD99, CDCA3, CDCA4, CDK5, CDT1, CENPM, CFL1, CHCHD2, CHMP2A, CIB1, CKB,
CKS2, CLDN2, CLDN3, CLDN7, CLIC1, CLPB, CLPP, CNN2, COA3, COLGALT1, CORO1B, COTL1, COX4I1, COX5B, COX7A2, COX7C, CPT1A, CRIP2, CSN3, CSRP1, CSTB, CTSD, CTSH, CYBA, CYC1,
CYSTM1, DBI, DBNDD1, DESI1, DFFA, DHCR24, DHFR, DHPS, DMAC1, DMKN, DPYSL2, DUT, DYNLL1, DYNLRB1, EBP, ECHS1, ECI1, EDF1, EEF2K, EFTUD2, EHD2, EIF3D, EIF3H, EIF3I, EIF3K,
EIF4EBP1, ELAVL1, ELOB, EMP1, EMP2, EPS8L1, ERCC2, ESD, EXOSC5, F11R, FAM162A, FARSA, FBL, FDCSP, FDFT1, FDPS, FGFRL1, FKBP8, FUS, FXYD3, FXYD5, G6PD, GADD45GIP1, GALK1, GAPDH,
GINS2, GIPC1, GJB1, GLB1, GM2A, GNB2, GOT2, GPC1, GPI, GPRC5A, GPX1, GPX4, GRN, GSDMD, GSR, GSTK1, GSTM3, GSTO1, GSTP1, GUCD1, HADHA, HCFC1R1, HLA-B, HLA-C, HMG20B,
HNRNPAB, HPDL, HPS6, HS6ST1, HSD17B10, HSD17B4, HSP90AA1, HSP90AB1, HSPA1B, HYAL2, ID1, IDH2, IDH3G, IFI35, IFITM3, IGSF8, INCENP, ISYNA1, ITM2B, ITM2C, JPT1, JUP, KDELR1, KDELR2, KIF20A,
KLF16, KRT18, KRT19, KRT8, LASP1, LCN2, LGALS1, LGALS4, LGMN, LIG1, LIPG, LMF2, LMNA, LPCAT1, LPCAT4, LRG1, LRP5, LRWD1, LSM2, LSM7, LTBR, LY6E, MAF1, MANF, MARCKSL1,
MAT2A, MAVS, MBOAT7, MCM4, MCM7, MDH2, METTL26, MFSD12, MGST1, MIEN1, MPDU1, MPST, MRFAP1, MRPL11, MRPL28, MRPL30, MRPL41, MRPL52, MRPS12, MRPS26, MSRB1, MTX1, MVB12A, MXD3, MYADM,
MYDGF, MYL6, MYORG, NARF, NASP, NCAPD2, NDUFB10, NDUFB11, NDUFB4, NDUFS5, NDUFS8, NDUFV1, NHERF1, NHP2, NINJ1, NIPSNAP1, NMRAL1, NONO, NPC2, NQO1, NR1H2, NRM, NSDHL, NSMCE1, NUCB1,
NUDT5, PA2G4, PABPC1, PAFAH1B3, PAICS, PAQR4, PCK2, PCSK9, PDAP1, PDXK, PDZK1IP1, PFDN4, PFKL, PFKP, PGK1, PGRMC1, PHB2, PHGDH, PIH1D1, PKMYT1, PLCXD1, PLOD1, PLP2, PNKD, PNKP,
POLR2L, PPDPF, PPIA, PPIL2, PPP1R7, PQBP1, PRDX1, PRDX5, PRDX6, PRKCSH, PRR15L, PRSS8, PSAT1, PSMB2, PSMB3, PSMB4, PSMC4, PSME1, PTMS, PTTG1, QPCTL, QSOX1, RAB25, RABAC1, RAC1,
RAC2, RACK1, RARRES1, RBM38, REX1BD, RFXANK, RHOA, RHOG, RNASEH2A, RNH1, RNPEPL1, ROMO1, RPL10, RPL11, RPL14, RPL15, RPL18, RPL19, RPL24, RPL28, RPL29, RPL31, RPL32, RPL35, RPL36,
RPL4, RPL7A, RPLP2, RPS11, RPS14, RPS19, RPS3, RPS5, RPS9, RPUSD3, RRM2, RSU1, RTL8C, RTN3, RUVBL2, S100A10, S100A11, S100A14, S100A6, SCAND1, SDC1, SDHC, SELENOW, SEMA4B, SEMA4F,
SEZ6L2, SF3B5, SFN, SFT2D1, SH3BGRL3, SIVA1, SLBP, SLC19A1, SLC25A1, SLC25A23, SLC2A8, SLC41A3, SMAD6, SMOC1, SNRNP70, SNRPB, SOD1, SPC25, SPCS1, SPINT2, SPTAN1, SRSF2, SSR4, STK32C, STMN1,
STX10, SYNGR1, SYNGR2, TACSTD2, TAGLN2, TALDO1, TAPBP, TBCD, TEAD4, TECR, TFPI2, TGFB1I1, TGM2, THEM6, TIMM17B, TIMP1, TIMP2, TK1, TKT, TLCD1, TM7SF2, TMBIM6, TMED3, TMED9, TMEM97,
TMSB10, TMUB1, TNFRSF1A, TNNT1, TOMM22, TOR4A, TP53I13, TPI1, TPM2, TPM4, TRAPPC6A, TRIM56, TRPV4, TSEN34, TSPAN4, TSPO, TST, TUBA1B, TUBA1C, TUBA4A, TUBB, TUBB4B, TUBB6, TUFM, UBA52,
UBALD2, UBE2C, UBE2T, UNC45A, UNC5A, UNG, UPK1B, UPK3B, URM1, UROD, VAT1, VEGFB, VILL, VPS28, VSIG1, VSIR, WDR1, WDR18, WFDC2, XAB2, XRCC6, XTBD1, XXYLT1, YIF1A, YIF1B,
ZDHHC12
